Organism: Aspergillus nidulans FGSC A4
Source: Gene Ontology annotations
Aspect: cellular component
Evidence codes: IBA biological aspect of ancestor; IEA electronic annotation

Genes annotated directly (3):
- ANIA_01026 (uncharacterized protein): part of, IEA
- ANIA_02768 (uncharacterized protein): part of, IEA
- ANIA_08719: part of, IBA

Genes annotated directly: part of, IBA; IEA (7):
ANIA_11344, ANIA_03710, ANIA_04612, ANIA_02686, ANIA_04961, ANIA_01398, ANIA_00143

GO term: DASH complex
A large protein complex, containing around 8-10 subunits in yeast, including Duo1p, Dam1p, Dad1p and Ask1p. The complex forms part of the outer kinetochore, associates with microtubules when the kinetochore attaches to the spindle, and plays a role in spindle attachment, chromosome segregation and spindle stability.
Identifier: GO:0042729
Synonyms: condensed nuclear chromosome kinetochore-associated DASH complex; Dam1 complex; DDD complex; Duo1p-Dam1p-Dad1p complex
Parent terms: is a nuclear protein-containing complex; part of outer kinetochore
